GO term: male somatic sex determination
Species: Drosophila melanogaster
Database: Gene Ontology annotations
Description: The determination of sex and sexual phenotypes in a male organism's soma.
Identifier: GO:0019102
Parent terms: is a somatic sex determination; is a male sex determination
Aspect: biological process
Evidence codes: IMP mutant phenotype; TAS traceable author statement

Genes annotated directly (4):
- chinmo (Chronologically inappropriate morphogenesis): involved in, IMP PMID:25453558; IMP PMID:29389999; IMP PMID:40600835
- tra2 (transformer 2): involved in, TAS PMID:8970731
- mir-bft (bereft): involved in, IMP PMID:41411219
- mir-1011 (mir-1011 stem loop): involved in, IMP PMID:41411219
